ubiquitin-like protein ligase activity (GO:0061659)
Danio rerio, FishEnrichr library GO Molecular Function 2018

Set type: genes annotated to a Gene Ontology molecular function

Genes (116):
amfra, anapc1, anapc11, anapc5, ankib1a, ankib1b, arel1, arih1, arih1l, arih2, ark2ca, ark2cb, asb12a, asb12b, birc2, birc7, btr22, cbl, cblb, cblc, cbll1, cul1a, cul1b, cul2, cul3b,
cul4a, cul4b, cul5a, cul5b, fbxl17, fbxl18, fbxl3a, fbxl3b, fbxl3l, fbxl8, hace1, hecw1b, hecw2a, hecw2b, huwe1, itcha, itchb, lnx2a, LOC100333926, LOC558876, LOC794117, lonrf1, lrsam1, msl2a, msl2b,
nedd4a, nedd4l, pdzrn3a, pdzrn3b, pdzrn4, peli1a, peli1b, peli2, peli3, pja2, ppp1r11, prkn, rad18, rbx1, rnf111, rnf115a, rnf121, rnf126, rnf128a, rnf13, rnf130, rnf14, rnf144aa, rnf144ab, rnf144b,
rnf150a, rnf152, rnf167, rnf175, rnf181, rnf19a, rnf19b, rnf215, rnf217, rnf25, rnf7, si:ch1073-440b2, si:ch211-212k18, si:ch211-278j3, si:ch211-284e13, si:ch211-81a5, si:dkey-175g6, siah1, siah2l, skp2, smurf1, smurf2, trim2a, trim2b, trim32,
trim3a, trim3b, trim71, ubr1, ubr2, ubr3, uhrf1, vhl, vhll, wu:fj30f06, wwp1, wwp2, xiap, zgc:101783, znf598, znrf3
